Structure: agglomeration stage spermatid
Species: Drosophila melanogaster
Database: Alliance of Genome Resources curated wild-type expression
Description: A round spermatid in which the mitochondria have coalesced into one or more agglomerations that together form a crescent shaped mass, and in which a small spherical protein body has formed in the spherical nucleus.
Identifier: FBbt:00057170
Parent terms: is a pre-elongation spermatid

Genes expressed here (1):
- fzo (fuzzy onions): (adult stage, protein expression) PMID:12128227; (spermatogenesis, protein expression) PMID:12128227
